# myo3a

Organism: Homo sapiens
Source: Harmonizome dataset GeneRIF Biological Term Annotations
Set type: biological term
Association: gene-biological term associations from literature-supported statements describing functions of genes
Measurement: association by literature curation

myosin IIIA. The protein encoded by this gene belongs to the myosin superfamily. Myosins are actin-dependent motor proteins and are categorized into conventional myosins (class II) and unconventional myosins (classes I and III through XV) based on their variable C-terminal cargo-binding domains. Class III myosins, such as this one, have a kinase domain N-terminal to the conserved N-terminal motor domains and are expressed in photoreceptors. The protein encoded by this gene plays an important role in hearing in humans. Three different recessive, loss of function mutations in the encoded protein have been shown to cause nonsyndromic progressive hearing loss. Expression of this gene is highly restricted, with the strongest expression in retina and cochlea. [provided by RefSeq, Jul 2008] (NCBI Entrez Gene Database, 53904)

Genes (2):
- GAD2 (glutamate decarboxylase 2)
- MYO3A (myosin IIIA)
